# Keratinocyte (Onychocyte) - Skin

Organism: Homo sapiens
Source: Enrichr library HuBMAP ASCTplusB augmented 2022
Set type: marker genes of a cell type
Resource: https://hubmapconsortium.github.io/ccf-asct-reporter/

Genes (103):
- AADACL2 (arylacetamide deacetylase like 2)
- ADGRF4 (adhesion G protein-coupled receptor F4)
- ALDH3B2 (aldehyde dehydrogenase 3 family member B2)
- ANXA8 (annexin A8)
- ANXA8L1 (annexin A8 like 1)
- AQP3 (aquaporin 3 (Gill blood group))
- BBOX1 (gamma-butyrobetaine hydroxylase 1)
- BPIFC (BPI fold containing family C)
- C19orf33 (chromosome 19 open reading frame 33)
- C1orf116 (chromosome 1 open reading frame 116)
- CALML3 (calmodulin like 3)
- CALML5 (calmodulin like 5)
- CAPNS2 (calpain small subunit 2)
- CASP14 (caspase 14)
- CBLC (Cbl proto-oncogene C)
- CERS3 (ceramide synthase 3)
- CLCA2 (chloride channel accessory 2)
- COL17A1 (collagen type XVII alpha 1 chain)
- CSTA (cystatin A)
- CWH43 (cell wall biogenesis 43 C-terminal homolog)
- DEFB1 (defensin beta 1)
- DMKN (dermokine)
- DSC1 (desmocollin 1)
- DSC3 (desmocollin 3)
- DSG1 (desmoglein 1)
- DSG3 (desmoglein 3)
- DUOXA1 (dual oxidase maturation factor 1)
- EHF (ETS homologous factor)
- EVPL (envoplakin)
- FGFBP1 (fibroblast growth factor binding protein 1)
- FOXN1 (forkhead box N1)
- FXYD3 (FXYD domain containing ion transport regulator 3)
- GJB2 (gap junction protein beta 2)
- GJB3 (gap junction protein beta 3)
- GJB5 (gap junction protein beta 5)
- GJB6 (gap junction protein beta 6)
- GNA15 (G protein subunit alpha 15)
- GPR87 (G protein-coupled receptor 87)
- GRHL3 (grainyhead like transcription factor 3)
- GSDMC (gasdermin C)
- HCAR2 (hydroxycarboxylic acid receptor 2)
- HOPX (HOP homeobox)
- IRF6 (interferon regulatory factor 6)
- IRX4 (iroquois homeobox 4)
- KDF1 (keratinocyte differentiation factor 1)
- KLK11 (kallikrein related peptidase 11)
- KLK5 (kallikrein related peptidase 5)
- KLK8 (kallikrein related peptidase 8)
- KPLCE (KPRP N-terminal and LCE C-terminal like protein)
- KRT1 (keratin 1)
- KRT10 (keratin 10)
- KRT14 (keratin 14)
- KRT16 (keratin 16)
- KRT17 (keratin 17)
- KRT2 (keratin 2)
- KRT5 (keratin 5)
- KRT6A (keratin 6A)
- KRT6B (keratin 6B)
- KRT78 (keratin 78)
- KRTDAP (keratinocyte differentiation associated protein)
- LAD1 (ladinin 1)
- LCE1A (late cornified envelope 1A)
- LCE1B (late cornified envelope 1B)
- LCE1C (late cornified envelope 1C)
- LCE2B (late cornified envelope 2B)
- LCE2C (late cornified envelope 2C)
- LCE2D (late cornified envelope 2D)
- LCE6A (late cornified envelope 6A)
- LGALS7 (galectin 7)
- LGALS7B (galectin 7B)
- LIPM (lipase family member M)
- LORICRIN (loricrin cornified envelope precursor protein)
- LY6D (lymphocyte antigen 6 family member D)
- LY6G6C (lymphocyte antigen 6 family member G6C)
- LYPD3 (LY6/PLAUR domain containing 3)
- PGLYRP3 (peptidoglycan recognition protein 3)
- PGLYRP4 (peptidoglycan recognition protein 4)
- PKP1 (plakophilin 1)
- PKP3 (plakophilin 3)
- PLA2G4F (phospholipase A2 group IVF)
- RAB25 (RAB25, member RAS oncogene family)
- S100A14 (S100 calcium binding protein A14)
- S100A8 (S100 calcium binding protein A8)
- S100A9 (S100 calcium binding protein A9)
- SACK1C (scaffolding CK1 anchoring protein C)
- SDR16C5 (short chain dehydrogenase/reductase family 16C member 5)
- SERPINA12 (serpin family A member 12)
- SERPINB12 (serpin family B member 12)
- SERPINB13 (serpin family B member 13)
- SERPINB5 (serpin family B member 5)
- SFN (stratifin)
- SLPI (secretory leukocyte peptidase inhibitor)
- SLURP1 (secreted LY6/PLAUR domain containing 1)
- SPRR1B (small proline rich protein 1B)
- SPRR2E (small proline rich protein 2E)
- ST14 (ST14 transmembrane serine protease matriptase)
- TACSTD2 (tumor associated calcium signal transducer 2)
- TNS4 (tensin 4)
- TP63 (tumor protein p63)
- TRIM29 (tripartite motif containing 29)
- UGT1A6 (UDP glucuronosyltransferase family 1 member A6)
- WFDC5 (WAP four-disulfide core domain 5)
- ZNF750 (zinc finger protein 750)
